Organism: Homo sapiens
Source: Enrichr library lncHUB lncRNA Co-Expression
Set type: genes whose expression correlates most with the named gene across public RNA-seq samples
Resource: https://amp.pharm.mssm.edu/lnchub/

Genes (100):
- SMCO4 (single-pass membrane protein with coiled-coil domains 4)
- SYNJ2BP-COX16 (SYNJ2BP-COX16 readthrough)
- ENTPD5 (ectonucleoside triphosphate diphosphohydrolase 5)
- GLRX2 (glutaredoxin 2)
- MAGEC2 (MAGE family member C2)
- NAA11 (N-alpha-acetyltransferase 11, NatA catalytic subunit)
- STEAP2 (STEAP2 metalloreductase)
- MAGEC1 (MAGE family member C1)
- TMSB15A (thymosin beta 15A)
- PABPC1L2A (poly(A) binding protein cytoplasmic 1 like 2A)
- CT45A3 (cancer/testis antigen family 45 member A3)
- SEC11C (SEC11 homolog C, signal peptidase complex subunit)
- PDLIM5 (PDZ and LIM domain 5)
- C1QTNF3-AMACR (C1QTNF3-AMACR readthrough (NMD candidate))
- PLPP1 (phospholipid phosphatase 1)
- YIPF1 (Yip1 domain family member 1)
- MAGEA1 (MAGE family member A1)
- KCNN2 (potassium calcium-activated channel subfamily N member 2)
- ZNF595 (zinc finger protein 595)
- FGF13 (fibroblast growth factor 13)
- TRPV6 (transient receptor potential cation channel subfamily V member 6)
- OR8G1 (olfactory receptor family 8 subfamily G member 1)
- STEAP1 (STEAP family member 1)
- RWDD2A (RWD domain containing 2A)
- PDE9A (phosphodiesterase 9A)
- PRAC1 (PRAC1 small nuclear protein)
- NAALADL2 (N-acetylated alpha-linked acidic dipeptidase like 2)
- BEND4 (BEN domain containing 4)
- P4HB (prolyl 4-hydroxylase subunit beta)
- REXO2 (RNA exonuclease 2)
- PPP3CA (protein phosphatase 3 catalytic subunit alpha)
- SPDEF (SAM pointed domain containing ETS transcription factor)
- OR8G5 (olfactory receptor family 8 subfamily G member 5)
- OAZ3 (ornithine decarboxylase antizyme 3)
- PLA2G7 (phospholipase A2 group VII)
- CPNE4 (copine 4)
- MAGEA2 (MAGE family member A2)
- RFPL2 (ret finger protein like 2)
- FAM133A (family with sequence similarity 133 member A)
- TDRD1 (tudor domain containing 1)
- CUX2 (cut like homeobox 2)
- ZNF615 (zinc finger protein 615)
- PPP4R3C (protein phosphatase 4 regulatory subunit 3C)
- CSAG2 (CSAG family member 2)
- RAB3B (RAB3B, member RAS oncogene family)
- VPS54 (VPS54 subunit of GARP complex)
- PGM3 (phosphoglucomutase 3)
- ALDH1A3 (aldehyde dehydrogenase 1 family member A3)
- CT55 (cancer/testis antigen 55)
- KLK3 (kallikrein related peptidase 3)
- COX7B2 (cytochrome c oxidase subunit 7B2)
- NKX3-1 (NK3 homeobox 1)
- CT45A1 (cancer/testis antigen family 45 member A1)
- OR51E2 (olfactory receptor family 51 subfamily E member 2)
- GTF3C6 (general transcription factor IIIC subunit 6)
- MAGEA12 (MAGE family member A12)
- CDK19 (cyclin dependent kinase 19)
- CREB3L4 (cAMP responsive element binding protein 3 like 4)
- HPN (hepsin)
- ADRB1 (adrenoceptor beta 1)
- ABCC4 (ATP binding cassette subfamily C member 4 (PEL blood group))
- TESK2 (testis associated actin remodelling kinase 2)
- PABPC1L2B (poly(A) binding protein cytoplasmic 1 like 2B)
- MTREX (Mtr4 exosome RNA helicase)
- TPTE (transmembrane phosphatase with tensin homology)
- HOXB13 (homeobox B13)
- ERGIC1 (endoplasmic reticulum-golgi intermediate compartment 1)
- DCAF8L2 (DDB1 and CUL4 associated factor 8 like 2)
- PDIA5 (protein disulfide isomerase family A member 5)
- TGIF2LX (TGFB induced factor homeobox 2 like X-linked)
- MAGEA2B (MAGE family member A2B)
- MAGEA3 (MAGE family member A3)
- ZNF761 (zinc finger protein 761)
- CENPN (centromere protein N)
- GTSF1 (gametocyte specific factor 1)
- PRAC2 (PRAC2 small nuclear protein)
- ARFGAP3 (ARF GTPase activating protein 3)
- MAGEA6 (MAGE family member A6)
- TUT7 (terminal uridylyl transferase 7)
- RHPN2 (rhophilin Rho GTPase binding protein 2)
- CSAG1 (chondrosarcoma associated gene 1)
- ZNF613 (zinc finger protein 613)
- NAAA (N-acylethanolamine acid amidase)
- TDRD6 (tudor domain containing 6)
- OR8A1 (olfactory receptor family 8 subfamily A member 1)
- CSAG3 (CSAG family member 3)
- TRPM8 (transient receptor potential cation channel subfamily M member 8)
- COQ6 (coenzyme Q6, monooxygenase)
- DDX53 (DEAD-box helicase 53)
- ERG (ETS transcription factor ERG)
- ZNF350 (zinc finger protein 350)
- FOLH1 (folate hydrolase 1)
- SAGE1 (sarcoma antigen 1)
- RFPL4B (ret finger protein like 4B)
- AMACR (alpha-methylacyl-CoA racemase)
- STEAP1B (STEAP family member 1B)
- MAGEA10 (MAGE family member A10)
- CTBS (chitobiase)
- ZNF614 (zinc finger protein 614)
- SCAND3 (SCAN domain containing 3)

Set: LINC02492
